Organism: Arabidopsis thaliana
Source: Plant Cistrome DAP-seq (O'Malley et al. 2016)
Assay: DAP-seq on native, methylated leaf genomic DNA
Peaks: 95
Target rule: peak summit from 1,000 bp upstream to 200 bp downstream of the gene start

Genes with a peak near their start (42):
ACLA-1, AT1G09410, AT1G20380, AT1G28250, AT1G30720, AT1G51790, AT1G51805, AT1G51850, AT1G51860, AT1G59570, AT1G65486, AT1G76780, AT2G01023, AT2G33780, AT2G40113, AT3G22060, AT3G41761, AT3G58330, AT4G16141, AT4G20100, AT4G20770, AT4G24290, AT4G31020, AT4G34180, AT5G11970,
AT5G32450, AT5G51590, AT5G55131, AT5G55600, AT5G55610, AT5G59410, Cand6, CERK1, CNX5, CYP76C7, ELF5A-3, EXO70C2, MKS1, MPK2, NTMC2T4, ORP3C, SLY2

Regulon: WRKY26 binding targets
Family: WRKY
Product: WRKY DNA-binding protein 26
GEO sample: GSM1925699
